Organism: Canis lupus familiaris
Source: Gene Ontology annotations
Aspect: biological process
Evidence codes: IBA biological aspect of ancestor; IEA electronic annotation

Genes annotated directly (4):
- SLC6A14 (solute carrier family 6 member 14): involved in, IEA
- SLC6A17 (solute carrier family 6 member 17): involved in, IBA; IEA
- SLC6A6 (solute carrier family 6 member 6): involved in, IEA
- SLC7A5 (solute carrier family 7 member 5): involved in, IEA

Further genes annotated to more specific terms (10):
- SFXN1 (sideroflexin 1)
- SLC1A4 (solute carrier family 1 member 4)
- SLC36A1 (solute carrier family 36 member 1)
- SLC36A2 (solute carrier family 36 member 2)
- SLC36A4 (solute carrier family 36 member 4)
- SLC38A3 (solute carrier family 38 member 3)
- SLC38A4 (solute carrier family 38 member 4)
- SLC3A2 (solute carrier family 3 member 2)
- SLC7A10 (solute carrier family 7 member 10)
- SLC7A8 (solute carrier family 7 member 8)

GO term: alanine transport
The directed movement of alanine, 2-aminopropanoic acid, into, out of or within a cell, or between cells, by means of some agent such as a transporter or pore.
Identifier: GO:0032328
Parent terms: is a neutral amino acid transport; is a carboxylic acid transport; is a nitrogen compound transport
Child terms with annotated genes: L-alanine transport (9); D-alanine transmembrane transport (1)
